Gene list: Ciliary transition fiber
Species: Homo sapiens
Database: Enrichr library Jensen COMPARTMENTS
Set type: proteins located in a subcellular compartment
Resource: http://compartments.jensenlab.org/

Genes (9):
ODF2 FBF1 NIN TCHP CEP83 CENPF SCLT1 CEP164 DZIP1
